# Charcot-Marie-Tooth disease type 6

Organism: Xenopus tropicalis
Source: Alliance of Genome Resources disease annotations
Evidence codes: IEA electronic annotation

A Charcot-Marie-Tooth disease that is characterized by early-onset optic atrophy resulting in progressive visual loss and peripheral axonal sensorimotor neuropathy with highly variable age at onset and severity.

Associated genes (3):
- mfn2 (mitofusin 2): implicated via orthology, IEA based on MFN2 (Hsa)
- pdxk (pyridoxal kina): implicated via orthology, IEA based on PDXK (Hsa)
- slc25a46 (solute carrier family 25 member 46): implicated via orthology, IEA based on SLC25A46 (Hsa), Slc25A46a (Dme), Slc25A46b (Dme), Slc25a46 (

Identifier: DOID:0080068
Synonyms: Charcot-Marie-Tooth disease 6; CMT6; hereditary motor and sensory neuropathy type 6; hereditary motor and sensory neuropathy, type VI; hereditary motor and sensory neuropathy VI; HEREDITARY MOTOR AND SENSORY NEUROPATHY WITH OPTIC ATROPHY
Parent terms: is a Charcot-Marie-Tooth disease
